# ZNF69 (zinc finger protein 69)

Organism: Homo sapiens
Source: ChEA3 tissue library, heart
Content: genes co-expressed with the factor in samples of this tissue

Co-expressed genes (300):
UBE3D, ZNF169, CD226, AC005336.5, HNF1A, C1orf210, KCNH1, PTMAP5, CENPO, SLC22A2, FTH1P11, PTMAP2, ZNF764, MTCO1P53, FAM110A, SLC25A45, PCYT1B, ST6GAL2, MTRNR2L5, TAL1, KIAA0513, VPS37C, METTL13, WDR55, FLAD1,
RPF2, ATF7IP2, ANKRD13C, NUAK2, SP3, GGA3, ANKRD40, IRF2, ATF1, RAB35, ZFPM2, SFSWAP, SAMHD1, CDT1, SRD5A3, ADAMTSL2, RUFY1, RAB3A, HEXIM1, SAP30BP, ZNF814, UBE2V2, BAIAP2L1, SPTLC1, POLD1,
CGRRF1, TXLNA, RNF123, PPA2, DRG1, USP49, FXYD5, XPO5, CD68, PMM2, PTGS1, XRN1, DNTTIP2, GTF2IRD2, ARFGAP2, AC113404.1, SRSF1, DGCR2, ANKHD1, MCM5, ZMIZ1, ARHGAP26, SRSF4, ANKRD28, KDM3A,
GLB1, MAP3K5, B4GALT5, ISOC1, RIOK3, CFAP68, U2AF2, LCOR, NUMB, SPPL2A, MXD4, SLIT2, LARP4B, ELOVL7, PPP4R2, MTURN, SMARCE1, NDUFS6, PKHD1L1, FTH1P10, CAMK2D, MED13, GSE1, PDS5A, DDX21,
TYRO3, ADIPOR1, SLC44A2, OGFRL1, ARPP19, KDM5C, CREBBP, WDR26, MYLK, CAVIN2, ARL6IP4, HSPA4, EIF3M, GLUL, TGFB1, DKC1, ARID1A, BTBD1, MTCO2P12, NFIX, OAZ1, PLEKHJ1, TRAM1, ILF3, COPB2,
AC240274.1, H2AC12, ZMYM2, MANF, SDHC, RBM8A, SERINC3, MLYCD, ARL6IP5, PARP1, RNF217, PCM1, CNOT1, GLS, USP15, RBM39, DCTN1, ARHGDIB, GARS1, NASP, TPM4, FUS, WARS1, ERICH3, CALM3,
MTCO3P12, ADCY9, SERBP1, UBAP2L, NBR1, KLF13, MTRNR2L6, ZNF75A, SIAE, CIRBP, TAGLN2, ATP5MC3, SCAND3, HINT3, MAP7D1, CCNL1, TMSB4X, NPM1P14, PPBP, RP11-367O10.1, RPL32P35, VDAC1P12, OR52Y1P, RP11-598O12.1, ACTR3BP4,
CTB-179I1.1, OR13G1, AC114760.1, CTA-326K9.1, RPS3P1, TACC2, RP11-313C15.2, HMGN1P16, DYNLL1P6, AC007557.5, AC011155.1, TMEM248P1, CTD-2151A2.2, HAUS1P3, OR8B10P, AC007253.1, RP11-69I13.1, OR51F2, AP001342.1, RP11-97F8.1, RP11-659P15.2, ADAD1P2, OR13C1P, RPS3AP42, PRNT,
RP11-524L6.3, RP11-483M24.2, RP11-633G11.1, AC006262.11, RP1-249C1.1, COX6CP8, CTD-2272G21.1, ZNF847P, OR2L8, RP11-689E3.2, OR52R1, OR2L9P, RP11-580P21.1, UBE2Q2P4Y, UBE2Q2P5Y, RPA2P1, RP11-10E6.1, RP13-26D14.2, QTRT1P1, RP11-395E19.4, RP3-388N15.2, RP11-366M4.14, IFNWP15, PLEKHG7, COX6CP18,
VN1R76P, USP12PY, CTD-2353N24.1, OR51A3P, AC104389.31, CAPSL, OR14A16, RP11-112L18.1, IGKV2D-36, RP11-492L8.1, CTB-179I1.2, MRPS6P4, OR51N1P, RP11-353J17.3, RP13-644M16.1, RP11-169K19.1, MTND1P19, MTND5P5, OR51F1, GCNT1P2, FAM8A5P, AC092646.1, RP11-505K1.1, RP3-495O10.1, OR5AM1P,
RAC1P7, FABP5P4, AC007559.1, RP11-831F12.4, RNF11P2, RP11-111A24.2, RP11-115M14.1, OR51G2, RP11-690D19.4, NPAP1P4, RP11-427E4.1, CFAP53P1, OR51A8P, RP11-478B11.2, RP11-138C24.2, BRD7P6, OR51A4, FMO7P, RP11-440D17.2, OR51T1, CTC-830E23.1, OR51S1, RP11-244K5.7, SOCS2P2, CTB-179I1.3,
TRBV7-4, CTD-2267D19.7, RP11-232D9.4, MMP26, RP11-172C16.5, SNRPCP6, KCTD10P1, OR52E5, OR5AK3P, RP11-347C12.8, TRAJ40, CTD-2313N18.8, CTC-523E23.9, RP11-378I6.3, OR2A2, RP11-505P4.5, RP3-363L9.1, AL022345.11, AC068831.12, RPL38P1, AC093162.3, CTC-394G3.1, AC007326.12, RPL26P31, AC007204.3
